Gene set: U-266
Species: Homo sapiens
Database: Harmonizome dataset COSMIC Cell Line Gene CNV Profiles
Description: Human multiple myeloma cell line; established from the peripheral blood of a 53-year-old man with IgE-secreting myeloma (refractory, terminal) in 1968. (BRENDA Tissue and Enzyme Source Ontology, BTO_0001594)
Set type: cell line
Association: gene-cell line associations by copy number variation of gene across cell lines
Measurement: copy number variation by microarray

Low copy number (22):
- YTHDC1 (YTH N6-methyladenosine RNA binding protein C1)
- TENM3 (teneurin transmembrane protein 3)
- TMPRSS11E (transmembrane serine protease 11E)
- TAS2R42 (taste 2 receptor member 42)
- LOC100129361
- PRH1-PRR4 (PRH1-PRR4 readthrough)
- ESR2 (estrogen receptor 2)
- TAS2R30 (taste 2 receptor member 30)
- TAS2R43 (taste 2 receptor member 43)
- SYNE2 (spectrin repeat containing nuclear envelope protein 2)
- UGT2B28 (UDP glucuronosyltransferase family 2 member B28)
- IGHE (immunoglobulin heavy constant epsilon)
- KRT16P1 (keratin 16 pseudogene 1)
- FAM30A (family with sequence similarity 30 member A)
- UGT2B15 (UDP glucuronosyltransferase family 2 member B15)
- ELK2AP (ETS transcription factor ELK2A, pseudogene)
- IGHD (immunoglobulin heavy constant delta)
- IGHG1 (immunoglobulin heavy constant gamma 1 (G1m marker))
- MIR4767 (microRNA 4767)
- PUDP (pseudouridine 5'-phosphatase)
- ADAM6 (ADAM metallopeptidase domain 6 (pseudogene))
- STS (steroid sulfatase)
